Gene set: neuromast hair cell morphogenesis (GO:0035678)
Species: Danio rerio
Database: FishEnrichr library GO Biological Process GeneRIF
Set type: genes linked to the term through PubMed papers that mention both

Genes (11):
- canx (calnexin)
- kdm1a (lysine demethylase 1a)
- tgfb1a (transforming growth factor, beta 1a)
- kremen1 (kringle containing transmembrane protein 1)
- smad5 (SMAD family member 5)
- hdac1 (histone deacetylase 1)
- pcdh15a (protocadherin-related 15a)
- slc26a2 (solute carrier family 26 member 2)
- dre-mir-183 (microRNA 183)
- itga8 (integrin subunit alpha 8)
- emx2 (empty spiracles homeobox 2)
